Relations of Homo sapiens H2BC8 in curated interaction databases, through Pathway Commons

H2BC8 interacts with ACOT2 (IntAct/BioGRID) [PMID 25281560]; ACTB (IntAct) [PMID 15047060]; ACTL6A (BioGRID) [PMID 33961781, 34079125]; ACTL6B (BioGRID) [PMID 33961781]; ACTR6 (IntAct/BioGRID) [PMID 24463511, 25281560, 33961781]; ADARB1 (BioGRID) [PMID 32433965]; ADNP (BioGRID) [PMID 34079125]; AHCTF1 (BioGRID) [PMID 34079125]; ALKBH5 (BioGRID) [PMID 34079125]; ALYREF (BioGRID) [PMID 34079125]; ANLN (IntAct/BioGRID) [PMID 25281560, 34079125]; ANP32E (IntAct/BioGRID) [PMID 24463511, 33961781]; ANXA1 (IntAct) [PMID 15047060]; ANXA2 (IntAct) [PMID 15047060]; ANXA6 (IntAct) [PMID 15047060]; AP1B1 (BioGRID) [PMID 33961781]; AP2M1 (IntAct/BioGRID) [PMID 32296183]; AR (BioGRID) [PMID 32814769]; ARHGAP11A (IntAct/BioGRID) [PMID 25281560]; ARID3A (BioGRID) [PMID 34079125]; ARID4A (IntAct/BioGRID) [PMID 25281560]; ARID4B (IntAct/BioGRID) [PMID 25281560, 34079125]; ARID5B (BioGRID) [PMID 33961781]; ARL6IP4 (IntAct/BioGRID) [PMID 25281560]; ASH2L (BioGRID) [PMID 34079125].
H2BC8 interacts with ATAD2 (IntAct/BioGRID) [PMID 25281560, 34079125]; ATAD5 (IntAct/BioGRID) [PMID 25281560, 34079125]; ATF1 (BioGRID) [PMID 34079125]; ATG12 (IntAct) [PMID 17353931]; ATP5F1A (IntAct) [PMID 15047060]; ATRX (BioGRID) [PMID 34079125]; ATXN7 (IntAct) [PMID 15115762]; AURKB (IntAct/BioGRID) [PMID 25281560, 34079125]; BABAM2 (IntAct/BioGRID) [PMID 25281560]; BANF1 (BioGRID) [PMID 34079125]; BAP1 (BioGRID) [PMID 35446349]; BARD1 (IntAct/BioGRID) [PMID 25281560]; BAZ1A (BioGRID) [PMID 34079125]; BAZ1B (BioGRID) [PMID 34079125]; BAZ2A (BioGRID) [PMID 34079125]; BBX (IntAct/BioGRID) [PMID 25281560, 34079125]; BCL10 (IntAct/BioGRID) [PMID 17353931]; BCL7C (BioGRID) [PMID 34079125]; BCOR (BioGRID) [PMID 34079125]; BCORL1 (IntAct/BioGRID) [PMID 25281560]; BIRC5 (IntAct/BioGRID) [PMID 25281560]; BLM (BioGRID) [PMID 34079125]; BMI1 (IntAct/BioGRID) [PMID 34316702]; BMS1 (BioGRID) [PMID 34079125]; BOP1 (BioGRID) [PMID 34079125].
H2BC8 interacts with BPTF (BioGRID) [PMID 34079125]; BRCA1 (IntAct/BioGRID) [PMID 25281560, 34079125]; BRD1 (IntAct/BioGRID) [PMID 25281560, 34079125]; BRD2 (IntAct/BioGRID) [PMID 25281560, 34079125]; BRD3 (IntAct/BioGRID) [PMID 25281560, 34079125]; BRD4 (BioGRID) [PMID 31239290, 34079125]; BRD7 (BioGRID) [PMID 34079125]; BRD8 (IntAct/BioGRID) [PMID 24463511, 25281560, 33961781, 34079125]; BRPF1 (BioGRID) [PMID 34079125]; BTF3 (BioGRID) [PMID 33644029]; BUD31 (BioGRID) [PMID 34079125]; BYSL (BioGRID) [PMID 34079125]; C16orf87 (BioGRID) [PMID 33961781]; C17orf49 (IntAct/BioGRID) [PMID 25281560, 34079125]; C1QBP (BioGRID) [PMID 34079125]; C1orf174 (BioGRID) [PMID 34079125]; C1orf52 (BioGRID) [PMID 34079125]; C9orf78 (IntAct/BioGRID) [PMID 25281560]; CACTIN (BioGRID) [PMID 34079125]; CBX1 (IntAct/BioGRID/HPRD) [PMID 17158748, 21888893, 34079125]; CBX2 (IntAct/BioGRID) [PMID 21282530, 25281560, 34079125]; CBX3 (BioGRID) [PMID 34079125]; CBX4 (IntAct/BioGRID) [PMID 25281560]; CBX5 (BioGRID/HPRD) [PMID 17158748, 34079125]; CBX8 (IntAct/BioGRID) [PMID 25281560, 34079125].
H2BC8 interacts with CCDC25 (IntAct/BioGRID) [PMID 25281560, 34079125]; CCDC47 (BioGRID) [PMID 34079125]; CCDC59 (IntAct/BioGRID) [PMID 25281560]; CCDC71L (IntAct/BioGRID) [PMID 25281560, 34079125]; CCDC86 (IntAct/BioGRID) [PMID 25281560, 34079125]; CCNA2 (IntAct/BioGRID) [PMID 25281560]; CD4 (IntAct) [PMID 15047060]; CD81 (BioGRID) [PMID 23463506]; CDC73 (BioGRID) [PMID 34079125]; CDCA2 (IntAct/BioGRID) [PMID 25281560, 34079125]; CDCA5 (IntAct/BioGRID) [PMID 25281560, 34079125]; CDCA8 (IntAct/BioGRID) [PMID 25281560, 34079125]; CDS2 (BioGRID) [PMID 34079125]; CDYL (IntAct/BioGRID) [PMID 25281560, 33961781, 34079125]; CENPC (IntAct/BioGRID) [PMID 25281560, 34079125]; CENPT (IntAct/BioGRID) [PMID 25281560, 34079125]; CENPV (IntAct/BioGRID) [PMID 25281560, 34079125]; CETN2 (BioGRID) [PMID 33961781]; CFDP1 (BioGRID) [PMID 33961781, 34079125]; CFTR (IntAct) [PMID 35156780]; CHAF1A (BioGRID) [PMID 34079125]; CHAF1B (BioGRID) [PMID 34079125]; CHAMP1 (BioGRID) [PMID 34079125]; CHD1 (BioGRID) [PMID 34079125]; CHD1L (IntAct/BioGRID) [PMID 25281560].
H2BC8 interacts with CHD3 (BioGRID) [PMID 34079125]; CHD4 (BioGRID) [PMID 34079125]; CHD6 (IntAct/BioGRID) [PMID 25281560]; CHD7 (BioGRID) [PMID 34079125]; CHD8 (BioGRID) [PMID 34079125]; CHMP4B (IntAct/BioGRID) [PMID 25281560]; CHMP4C (BioGRID) [PMID 31586073]; CHMP5 (IntAct/BioGRID) [PMID 25281560]; CIZ1 (IntAct/BioGRID) [PMID 25281560, 34079125]; CKAP2 (IntAct/BioGRID) [PMID 25281560]; CMAS (IntAct/BioGRID) [PMID 25281560, 34079125]; CMTR1 (IntAct/BioGRID) [PMID 25281560, 34079125]; CMYA5 (IntAct) [PMID 19343720]; COX15 (IntAct/BioGRID) [PMID 29128334]; CPVL (IntAct/BioGRID) [PMID 25281560]; CRAMP1 (BioGRID) [PMID 33961781]; CSNK2A2 (BioGRID) [PMID 34079125]; CTCF (BioGRID) [PMID 34079125]; CTDSPL2 (BioGRID) [PMID 34079125]; CUL3 (IntAct/BioGRID) [PMID 25281560, 35563538]; CUL4A (IntAct/BioGRID) [PMID 25281560]; CUX1 (BioGRID) [PMID 34079125]; CWC27 (BioGRID) [PMID 34079125]; CWF19L1 (BioGRID) [PMID 34079125]; CXXC1 (BioGRID) [PMID 33961781].
H2BC8 interacts with DACH1 (BioGRID) [PMID 34079125]; DDX10 (BioGRID) [PMID 34079125]; DDX21 (HPRD) [PMID 17158748]; DDX31 (BioGRID) [PMID 34079125]; DDX3X (IntAct) [PMID 15047060]; DDX42 (BioGRID) [PMID 34079125]; DDX49 (IntAct/BioGRID) [PMID 25281560, 34079125]; DDX5 (IntAct) [PMID 15047060]; DDX55 (IntAct/BioGRID) [PMID 25281560, 34079125]; DDX56 (IntAct/BioGRID) [PMID 17353931, 34079125]; DDX59 (IntAct/BioGRID) [PMID 25281560]; DEK (BioGRID/HPRD) [PMID 17158748, 34079125]; DHRS2 (IntAct) [PMID 15047060]; DHX16 (BioGRID) [PMID 34079125]; DHX37 (BioGRID) [PMID 34079125]; DHX38 (BioGRID) [PMID 34079125]; DHX8 (BioGRID) [PMID 34079125]; DIDO1 (BioGRID) [PMID 34079125]; DLD (IntAct/BioGRID) [PMID 29128334]; DLG3 (IntAct/BioGRID) [PMID 17353931]; DLGAP5 (IntAct/BioGRID) [PMID 25281560]; DMAP1 (IntAct/BioGRID) [PMID 24463511, 33961781, 34079125]; DNAJC17 (IntAct/BioGRID) [PMID 25281560, 34079125]; DNAJC2 (IntAct/DIP) [PMID 21179169]; DNAJC8 (BioGRID) [PMID 34079125].
H2BC8 interacts with DNAJC9 (BioGRID) [PMID 34079125]; DNMT1 (BioGRID) [PMID 34079125]; DNMT3A (IntAct/BioGRID) [PMID 25281560, 34079125]; DNTTIP1 (IntAct/BioGRID) [PMID 25281560]; DNTTIP2 (BioGRID) [PMID 34079125]; DOK2 (IntAct) [PMID 31980649]; DPF2 (IntAct/BioGRID) [PMID 25281560]; DYNLL2 (IntAct/BioGRID) [PMID 25281560]; E2F1 (BIND) [PMID 12808131]; E2F6 (BioGRID) [PMID 34079125]; EBNA1BP2 (BioGRID) [PMID 34079125]; EDF1 (BioGRID) [PMID 34079125]; EED (BioGRID) [PMID 34079125]; EEF1B2 (IntAct) [PMID 15047060]; EGFR (IntAct) [PMID 15657067]; EHMT1 (BioGRID) [PMID 34079125]; EHMT2 (IntAct/BioGRID) [PMID 25281560, 34079125]; EIF3B (IntAct) [PMID 15047060]; EIF3C (IntAct) [PMID 15047060]; EIF3D (IntAct) [PMID 15047060]; EIF3E (IntAct) [PMID 15047060]; EIF3I (IntAct) [PMID 15047060]; EIF3K (IntAct) [PMID 15047060]; EIF3M (IntAct) [PMID 15047060]; EIF4A2 (IntAct) [PMID 15047060].
H2BC8 interacts with EIF4A3 (IntAct/BioGRID) [PMID 23084401]; EIF4H (IntAct/BioGRID) [PMID 25281560]; ELAC2 (IntAct/BioGRID) [PMID 25281560]; ELF1 (BioGRID) [PMID 34079125]; ELF2 (IntAct/BioGRID) [PMID 25281560, 34079125]; ELF3 (IntAct) [PMID 17353931]; ELK4 (IntAct) [PMID 31980649]; ELOA (BioGRID) [PMID 34079125]; EME1 (IntAct/BioGRID) [PMID 25281560]; ENO1 (IntAct/BioGRID) [PMID 15047060, 22658674]; EP400 (IntAct/BioGRID) [PMID 24463511, 33961781, 34079125]; EPC1 (IntAct/BioGRID) [PMID 24463511, 33961781]; EPC2 (IntAct/BioGRID) [PMID 24463511, 33961781]; ERCC1 (BioGRID) [PMID 34079125]; ERCC4 (BioGRID) [PMID 34079125]; ERCC5 (BioGRID) [PMID 34079125]; ESCO2 (IntAct/BioGRID) [PMID 25281560]; ESF1 (BioGRID) [PMID 34079125]; ESR1 (BioGRID) [PMID 20348541]; ESS2 (IntAct/BioGRID) [PMID 25281560, 34079125]; EXOSC10 (BioGRID) [PMID 34079125]; EXOSC3 (BioGRID) [PMID 34079125]; EXOSC6 (BioGRID) [PMID 34079125]; EXOSC8 (BioGRID) [PMID 34079125]; EXOSC9 (BioGRID) [PMID 34079125].
H2BC8 interacts with FAM169A (IntAct/BioGRID) [PMID 25281560, 34079125]; FAM50A (BioGRID) [PMID 34079125]; FANCI (BioGRID) [PMID 34079125]; FARSB (IntAct) [PMID 15047060]; FEN1 (BioGRID) [PMID 34079125]; FH (IntAct/DIP/BioGRID) [PMID 26237645]; FLYWCH2 (IntAct/BioGRID) [PMID 25281560, 34079125]; FOXC1 (IntAct/BioGRID) [PMID 25281560, 34079125]; FOXM1 (IntAct/BioGRID) [PMID 25281560]; FRG1 (IntAct/BioGRID) [PMID 25281560, 34079125]; FTO (BioGRID) [PMID 34079125]; FUS (BioGRID) [PMID 34079125]; GAPDH (IntAct) [PMID 15047060]; GATAD2A (BioGRID) [PMID 34079125]; GATAD2B (BioGRID) [PMID 34079125]; GH1 (IntAct) [PMID 17353931]; GINS3 (BioGRID) [PMID 33961781]; GLYR1 (BioGRID) [PMID 34079125]; GNAI2 (IntAct) [PMID 15047060]; GNL2 (BioGRID) [PMID 34079125]; GNL3L (IntAct/BioGRID) [PMID 25281560, 34079125]; GON4L (IntAct/BioGRID) [PMID 25281560, 33961781]; GPALPP1 (IntAct/BioGRID) [PMID 25281560, 34079125]; GPATCH4 (BioGRID) [PMID 34079125]; GPKOW (BioGRID) [PMID 34079125].
H2BC8 interacts with GRB2 (IntAct) [PMID 31980649]; GRHL1 (IntAct) [PMID 35013237]; GTF2B (BioGRID) [PMID 34079125]; GTF2E2 (BioGRID) [PMID 34079125]; GTF2F1 (BioGRID) [PMID 34079125]; GTF2F2 (BioGRID) [PMID 34079125]; GTF2I (BioGRID) [PMID 34079125]; GTF3C1 (BioGRID) [PMID 34079125]; GTF3C2 (IntAct/BioGRID) [PMID 25281560, 34079125]; GTF3C4 (BioGRID) [PMID 34079125]; H1-1 (HPRD) [PMID 17158748]; H1-2 (HPRD) [PMID 17158748]; H1-6 (BioGRID) [PMID 33961781]; H2AC1 (IntAct) [PMID 27992841]; H2AC11 (IntAct/BioGRID) [PMID 24463511, 27462807, 33961781]; H2AC12 (DIP) [PMID 26237645]; H2AC13 (IntAct/BioGRID) [PMID 24463511, 27462807, 33961781]; H2AC15 (IntAct/BioGRID) [PMID 24463511, 27462807, 33961781]; H2AC16 (IntAct/BioGRID) [PMID 24463511, 27462807, 33961781]; H2AC17 (IntAct/BioGRID) [PMID 24463511, 27462807, 33961781]; H2AC18 (IntAct/BioGRID) [PMID 25281560, 34079125]; H2AC19 (IntAct/BioGRID) [PMID 25281560, 34079125]; H2AC21 (BioGRID) [PMID 33961781, 34079125]; H2AX (BioGRID/HPRD) [PMID 16522924, 17158748, 33961781, 34079125]; H2AZ1 (IntAct/DIP/BioGRID) [PMID 24463511, 26237645, 33961781, 34079125].
H2BC8 interacts with H2BC11 (BioGRID) [PMID 33961781]; H2BC17 (BioGRID) [PMID 34079125]; H2BC18 (BioGRID) [PMID 34079125]; H2BC3 (DIP) [PMID 26237645]; H3-3A (DIP/HPRD) [PMID 17158748, 26237645]; H3-3B (DIP/HPRD) [PMID 17158748, 26237645]; H3-7 (BioGRID) [PMID 33961781]; H3C1 (IntAct) [PMID 15115762, 24463511, 27992841]; H3C10 (IntAct) [PMID 15115762, 24463511, 27992841]; H3C11 (IntAct) [PMID 15115762, 24463511, 27992841]; H3C12 (IntAct) [PMID 15115762, 24463511, 27992841]; H3C13 (BioGRID) [PMID 29104064]; H3C14 (BioGRID) [PMID 29104064]; H3C15 (BioGRID) [PMID 29104064]; H3C2 (IntAct) [PMID 15115762, 24463511, 27992841]; H3C3 (IntAct) [PMID 15115762, 24463511, 27992841]; H3C4 (IntAct) [PMID 15115762, 24463511, 27992841]; H3C6 (IntAct) [PMID 15115762, 24463511, 27992841]; H3C7 (IntAct) [PMID 15115762, 24463511, 27992841]; H3C8 (IntAct) [PMID 15115762, 24463511, 27992841]; H4C1 (IntAct/DIP/BioGRID) [PMID 24463511, 26237645, 27992841, 34079125]; H4C11 (IntAct/DIP/BioGRID) [PMID 24463511, 26237645, 27992841, 34079125]; H4C12 (IntAct/DIP/BioGRID) [PMID 24463511, 26237645, 27992841, 34079125]; H4C13 (IntAct/DIP/BioGRID) [PMID 24463511, 26237645, 27992841, 34079125]; H4C14 (IntAct/DIP/BioGRID) [PMID 24463511, 26237645, 27992841, 34079125].
H2BC8 interacts with H4C15 (IntAct/DIP/BioGRID) [PMID 24463511, 26237645, 27992841, 34079125]; H4C16 (IntAct/DIP/BioGRID) [PMID 24463511, 26237645, 27992841, 34079125]; H4C2 (IntAct/DIP/BioGRID) [PMID 24463511, 26237645, 27992841, 34079125]; H4C3 (IntAct/DIP/BioGRID) [PMID 24463511, 26237645, 27992841, 34079125]; H4C4 (IntAct/DIP/BioGRID) [PMID 24463511, 26237645, 27992841, 34079125]; H4C5 (IntAct/DIP/BioGRID) [PMID 24463511, 26237645, 27992841, 34079125]; H4C6 (IntAct/DIP/BioGRID) [PMID 24463511, 26237645, 27992841, 34079125]; H4C8 (IntAct/DIP/BioGRID) [PMID 24463511, 26237645, 27992841, 34079125]; H4C9 (IntAct/DIP/BioGRID) [PMID 24463511, 26237645, 27992841, 34079125]; HDAC1 (BioGRID/HPRD) [PMID 17158748, 33961781]; HDGF (IntAct/BioGRID) [PMID 21907836, 25281560, 34079125]; HDGFL2 (BioGRID) [PMID 34079125]; HEATR1 (BioGRID) [PMID 34079125]; HELLS (IntAct/BioGRID) [PMID 25281560, 34079125]; HEXIM1 (BioGRID) [PMID 29845934]; HIRIP3 (IntAct/BioGRID) [PMID 25281560, 34079125]; HMG20A (BioGRID) [PMID 33961781, 34079125]; HMGA1 (BioGRID) [PMID 34079125]; HMGA2 (BioGRID) [PMID 34079125]; HMGB2 (IntAct/BioGRID) [PMID 25281560]; HMGB3 (BioGRID) [PMID 34079125]; HMGN1 (BioGRID) [PMID 34079125]; HMGXB4 (BioGRID) [PMID 34079125]; HNF4A (BIND) [PMID 14988562]; HNRNPA1 (IntAct) [PMID 15047060].
H2BC8 interacts with HNRNPA2B1 (IntAct) [PMID 15047060]; HNRNPD (IntAct/BioGRID) [PMID 15047060, 26318153]; HNRNPH1 (IntAct) [PMID 15047060]; HOXB9 (IntAct/BioGRID) [PMID 25281560]; HP1BP3 (BioGRID) [PMID 34079125]; HPF1 (BioGRID) [PMID 28190768]; HSP90AA1 (IntAct) [PMID 15047060]; HSP90AB1 (IntAct) [PMID 15047060]; HSPA6 (HPRD) [PMID 17158748]; HSPA8 (IntAct) [PMID 15047060]; HSPD1 (IntAct) [PMID 15047060]; ICAM1 (BioGRID) [PMID 23463506]; IGBP1 (IntAct/BioGRID) [PMID 25281560]; IGSF8 (BioGRID) [PMID 23463506]; IK (BioGRID) [PMID 34079125]; IKBKE (IntAct) [PMID 17353931]; IL33 (IntAct) [PMID 18688256]; ILKAP (BioGRID) [PMID 34079125]; INCENP (IntAct/BioGRID) [PMID 25281560, 34079125]; ING3 (IntAct/BioGRID) [PMID 24463511, 33961781]; INTS1 (BioGRID) [PMID 34079125]; INTS3 (BioGRID) [PMID 34079125]; IPO4 (BioGRID) [PMID 34079125]; IPO9 (IntAct/BioGRID) [PMID 24463511, 25281560, 33961781, 34079125]; ITGA4 (BioGRID) [PMID 22623428].
H2BC8 interacts with IWS1 (IntAct/BioGRID) [PMID 25281560, 34079125]; JADE3 (IntAct/BioGRID) [PMID 25281560]; JUN (IntAct) [PMID 25609649]; KAT5 (IntAct/BioGRID) [PMID 24463511, 33961781]; KAT7 (IntAct/BioGRID) [PMID 25281560, 34079125]; KAT8 (IntAct/BioGRID) [PMID 25281560, 34079125]; KBTBD6 (IntAct/BioGRID) [PMID 25281560, 34079125]; KDM1A (BioGRID) [PMID 34079125]; KDM1B (IntAct/BioGRID) [PMID 25281560]; KDM2A (IntAct/BioGRID) [PMID 25281560, 34079125]; KDM2B (BioGRID) [PMID 34079125]; KDM4B (IntAct/BioGRID) [PMID 25281560]; KIAA1143 (BioGRID) [PMID 34079125]; KIF18A (IntAct/BioGRID) [PMID 25281560]; KIF18B (IntAct/BioGRID) [PMID 25281560, 34079125]; KIF20A (IntAct/BioGRID) [PMID 25281560, 34079125]; KIF20B (BioGRID) [PMID 34079125]; KIF22 (IntAct/BioGRID) [PMID 25281560, 34079125]; KIF23 (IntAct/BioGRID) [PMID 25281560, 34079125]; KIF2C (IntAct/BioGRID) [PMID 25281560]; KIF4A (IntAct/BioGRID) [PMID 25281560, 34079125]; KIFC1 (IntAct/BioGRID) [PMID 25281560, 34079125]; KMT2A (IntAct/BioGRID) [PMID 25281560, 34079125]; KMT2B (BioGRID) [PMID 34079125]; KNOP1 (BioGRID) [PMID 34079125].
H2BC8 interacts with KPNA3 (BioGRID) [PMID 34079125]; KPNA4 (IntAct) [PMID 22810585]; KPNB1 (IntAct) [PMID 15047060]; KRT17 (BioGRID) [PMID 29859926]; L3MBTL3 (IntAct/BioGRID) [PMID 25281560, 34079125]; LARP7 (BioGRID) [PMID 29845934]; LAS1L (BioGRID) [PMID 34079125]; LCK (IntAct) [PMID 15047060, 31980649]; LEMD3 (IntAct/BioGRID) [PMID 25281560, 34079125]; LIG3 (IntAct/BioGRID) [PMID 25281560, 33961781, 34079125]; LILRA3 (HPRD) [PMID 17158748]; LIN54 (BioGRID) [PMID 34079125]; LIN9 (IntAct/BioGRID) [PMID 25281560, 34079125]; LRIF1 (IntAct/BioGRID) [PMID 25281560, 34079125]; LRPPRC (IntAct) [PMID 15047060]; LRRC41 (BioGRID) [PMID 34079125]; LRWD1 (BioGRID) [PMID 34079125]; LSG1 (BioGRID) [PMID 34079125]; LYAR (IntAct/BioGRID) [PMID 17353931, 34079125]; MACROH2A1 (BioGRID/HPRD) [PMID 17158748, 33961781, 34079125]; MACROH2A2 (BioGRID) [PMID 33961781, 34079125]; MAGEB2 (IntAct) [PMID 17353931]; MAGOH (IntAct/BioGRID) [PMID 23084401]; MAP1B (BioGRID) [PMID 35777956]; MAPK7 (IntAct) [PMID 31980649].
H2BC8 interacts with MAX (BIND) [PMID 12808131]; MAZ (BioGRID) [PMID 34079125]; MBD4 (BioGRID) [PMID 34079125]; MBTD1 (BioGRID) [PMID 33961781]; MCM10 (IntAct/BioGRID) [PMID 25281560]; MCM2 (BioGRID) [PMID 25963833, 33961781]; MCM4 (BioGRID) [PMID 33961781]; MCM5 (BioGRID) [PMID 25963833]; MDC1 (BioGRID) [PMID 34079125]; MEAF6 (BioGRID) [PMID 33961781]; MECP2 (IntAct/BioGRID) [PMID 25281560, 34079125]; MEF2A (IntAct/BioGRID) [PMID 25609649]; MEN1 (IntAct/BioGRID) [PMID 25281560]; MEPCE (BioGRID) [PMID 29845934, 34079125]; METTL3 (IntAct/BioGRID) [PMID 25281560, 34079125]; MGA (BioGRID) [PMID 34079125]; MIDEAS (BioGRID) [PMID 34079125]; MIER1 (IntAct/BioGRID) [PMID 25281560, 33961781]; MIER3 (BioGRID) [PMID 33961781]; MIS18BP1 (IntAct/BioGRID) [PMID 25281560, 34079125]; MKI67 (BioGRID) [PMID 34079125]; MME (IntAct) [PMID 15047060]; MMS22L (BioGRID) [PMID 33961781]; MNAT1 (IntAct/BioGRID) [PMID 25281560]; MORC2 (IntAct/BioGRID) [PMID 25281560, 34079125].
H2BC8 interacts with MORC3 (IntAct/BioGRID) [PMID 25281560]; MORF4L1 (IntAct) [PMID 24463511]; MORF4L2 (IntAct/BioGRID) [PMID 24463511, 25281560]; MPG (IntAct/BioGRID) [PMID 25281560]; MPHOSPH6 (BioGRID) [PMID 34079125]; MPHOSPH8 (IntAct/BioGRID) [PMID 25281560, 34079125]; MRGBP (IntAct/BioGRID) [PMID 24463511, 25281560, 34079125]; MSH2 (BioGRID) [PMID 34079125]; MSH3 (BioGRID) [PMID 34079125]; MSH6 (BioGRID) [PMID 34079125]; MSL1 (IntAct/BioGRID) [PMID 25281560, 34079125]; MSL3 (IntAct/BioGRID) [PMID 25281560]; MTF2 (BioGRID) [PMID 34079125]; MUS81 (IntAct/BioGRID) [PMID 25281560]; MYBL2 (BioGRID) [PMID 34079125]; MYC (BIND) [PMID 12808131]; MYL12A (IntAct) [PMID 15047060]; MYL6 (IntAct) [PMID 15047060]; MYSM1 (BioGRID) [PMID 34079125]; NAP1L1 (IntAct) [PMID 24463511]; NAT10 (BioGRID) [PMID 34079125]; NCBP1 (BioGRID) [PMID 34079125]; NCBP3 (BioGRID) [PMID 34079125]; NCL (IntAct) [PMID 15047060]; NELFA (BioGRID) [PMID 34079125].
H2BC8 interacts with NFATC1 (IntAct/BioGRID) [PMID 25609649]; NFATC2IP (IntAct/BioGRID) [PMID 25281560, 34079125]; NFIA (BioGRID) [PMID 34079125]; NFIB (BioGRID) [PMID 34079125]; NFKB1 (IntAct) [PMID 25609649]; NFRKB (BioGRID) [PMID 34079125]; NIFK (BioGRID) [PMID 34079125]; NIPBL (BioGRID) [PMID 34079125]; NME2 (IntAct/BioGRID) [PMID 17353931]; NMNAT1 (BioGRID) [PMID 34079125]; NOL11 (BioGRID) [PMID 34079125]; NOL9 (BioGRID) [PMID 34079125]; NOP14 (BioGRID) [PMID 34079125]; NOSIP (BioGRID) [PMID 34079125]; NPAT (BioGRID) [PMID 33961781]; NPM1 (IntAct/BioGRID) [PMID 15047060, 26496610, 30532072, 34079125]; NPM3 (IntAct/BioGRID) [PMID 25281560]; NR2C2 (BioGRID) [PMID 34079125]; NSD1 (BioGRID) [PMID 34079125]; NSD2 (BioGRID) [PMID 34079125]; NSD3 (IntAct/BioGRID) [PMID 25281560, 34079125]; NSRP1 (BioGRID) [PMID 34079125]; NUBP2 (BioGRID) [PMID 34079125]; NUCKS1 (BioGRID) [PMID 34079125]; NUDT5 (IntAct/BioGRID) [PMID 25281560].
H2BC8 interacts with NUMA1 (BioGRID) [PMID 34079125]; NUSAP1 (IntAct/BioGRID) [PMID 25281560, 34079125]; NVL (BioGRID) [PMID 34079125]; NXF1 (BioGRID) [PMID 22658674]; ORC2 (BioGRID) [PMID 34079125]; ORC3 (BioGRID) [PMID 34079125]; ORC5 (BioGRID) [PMID 34079125]; PAICS (IntAct/BioGRID) [PMID 25281560]; PALB2 (IntAct/BioGRID) [PMID 25281560]; PAPOLA (BioGRID) [PMID 34079125]; PARG (IntAct/BioGRID) [PMID 25281560]; PARP1 (IntAct/BioGRID/HPRD) [PMID 17158748, 24463511, 28190768, 34079125]; PARP2 (IntAct/BioGRID) [PMID 25281560, 28190768, 33961781]; PBRM1 (BioGRID) [PMID 34079125]; PCGF1 (IntAct/BioGRID) [PMID 25281560]; PCYT1A (BioGRID) [PMID 34079125]; PDAP1 (IntAct/BioGRID) [PMID 25281560]; PDCD4 (IntAct/BioGRID) [PMID 25281560]; PDS5A (BioGRID) [PMID 34079125]; PDS5B (BioGRID) [PMID 34079125]; PHB1 (IntAct) [PMID 15047060]; PHC1 (IntAct/BioGRID) [PMID 25281560, 34079125]; PHC2 (IntAct/BioGRID) [PMID 25281560, 34079125]; PHC3 (BioGRID) [PMID 34079125]; PHF10 (BioGRID) [PMID 34079125].
H2BC8 interacts with PHF14 (BioGRID/HPRD) [PMID 17158748, 33961781, 34079125]; PHF2 (IntAct/BioGRID) [PMID 25281560, 34079125]; PHF3 (BioGRID) [PMID 34079125]; PHF6 (IntAct/BioGRID) [PMID 25281560]; PHIP (BioGRID) [PMID 34079125]; PIAS1 (BioGRID) [PMID 34079125]; PIAS2 (BioGRID) [PMID 34079125]; PIAS4 (BioGRID) [PMID 34079125]; PINX1 (IntAct/BioGRID) [PMID 17353931, 25281560, 34079125]; PLIN3 (IntAct/BioGRID) [PMID 25281560]; PML (BioGRID) [PMID 30532072]; PMS2 (IntAct/BioGRID) [PMID 25281560]; POGZ (BioGRID) [PMID 34079125]; POLA1 (BioGRID) [PMID 34079125]; POLA2 (BioGRID) [PMID 34079125]; POLB (IntAct/BioGRID) [PMID 25281560]; POLD1 (BioGRID) [PMID 34079125]; POLD3 (BioGRID) [PMID 34079125]; POLR3C (BioGRID) [PMID 34079125]; POTEE (BioGRID) [PMID 33961781]; PPAN (BioGRID) [PMID 34079125]; PPIL2 (IntAct/BioGRID) [PMID 25281560, 34079125]; PPM1G (IntAct/BioGRID) [PMID 25281560, 33961781, 34079125]; PPP1R2 (IntAct/BioGRID) [PMID 25281560]; PRC1 (IntAct/BioGRID) [PMID 25281560].
H2BC8 interacts with PRCC (BioGRID) [PMID 34079125]; PRDM15 (IntAct/BioGRID) [PMID 25281560]; PRKCB (IntAct) [PMID 31980649]; PRKDC (IntAct) [PMID 24463511]; PRMT5 (HPRD) [PMID 17158748]; PRPF31 (BioGRID) [PMID 34079125]; PRPF4 (BioGRID) [PMID 34079125]; PSIP1 (BioGRID) [PMID 34079125]; PSMD10 (IntAct/BioGRID) [PMID 17353931]; PSMD14 (BioGRID) [PMID 30745168]; PTMA (HPRD) [PMID 8814229]; PTPN11 (IntAct/BioGRID) [PMID 25281560]; PTPN2 (BioGRID) [PMID 34079125]; PUS7 (BioGRID) [PMID 34079125]; PWWP2A (IntAct/BioGRID) [PMID 25281560, 34079125]; QSER1 (BioGRID) [PMID 34079125]; RACGAP1 (IntAct/BioGRID) [PMID 25281560, 34079125]; RACK1 (IntAct) [PMID 15047060]; RAD18 (BioGRID) [PMID 34079125]; RAD23B (IntAct/BioGRID) [PMID 25281560]; RAD51AP1 (IntAct/BioGRID) [PMID 25281560, 34079125]; RAD51B (IntAct/HPRD) [PMID 14595808]; RADX (BioGRID) [PMID 34079125]; RAI1 (IntAct/BioGRID) [PMID 25281560, 34079125]; RAN (IntAct/HPRD) [PMID 15047060, 17158748].
H2BC8 interacts with RARA (BioGRID) [PMID 26496610, 30532072, 34079125]; RB1 (BioGRID) [PMID 34079125]; RBBP4 (BioGRID) [PMID 34079125]; RBBP5 (BioGRID) [PMID 34079125]; RBM34 (BioGRID) [PMID 34079125]; RCC1 (HPRD) [PMID 17158748]; RCC2 (IntAct/BioGRID) [PMID 25281560]; RCOR1 (BioGRID) [PMID 34079125]; RECQL (IntAct/BioGRID) [PMID 25281560, 34079125]; RECQL4 (BioGRID) [PMID 29229926]; RECQL5 (IntAct/BioGRID) [PMID 25281560]; REXO4 (BioGRID) [PMID 34079125]; RFC1 (IntAct/BioGRID) [PMID 25281560, 34079125]; RFC4 (BioGRID) [PMID 34079125]; RFX5 (IntAct/BioGRID) [PMID 25281560, 34079125]; RIF1 (BioGRID) [PMID 34079125]; RING1 (BioGRID) [PMID 34079125]; RIOK1 (BioGRID) [PMID 21081503]; RIOX2 (BioGRID) [PMID 34079125]; RLF (IntAct/BioGRID) [PMID 25281560, 34079125]; RNASEH2A (IntAct/BioGRID) [PMID 25281560]; RNASEH2B (IntAct/BioGRID) [PMID 25281560, 34079125]; RNF169 (IntAct/BioGRID) [PMID 25281560, 34079125]; RNF2 (IntAct/DIP/BioGRID) [PMID 21179169, 34079125]; RNF4 (BioGRID) [PMID 32521226].
H2BC8 interacts with RP9 (BioGRID) [PMID 34079125]; RPA2 (BioGRID) [PMID 34079125]; RPA3 (BioGRID) [PMID 34079125]; RPL11 (IntAct) [PMID 15047060]; RPL18 (IntAct) [PMID 15047060]; RPL22 (IntAct) [PMID 15047060]; RPL7 (IntAct) [PMID 15047060]; RPL7A (IntAct) [PMID 15047060]; RPLP0 (IntAct) [PMID 15047060]; RPLP1 (IntAct) [PMID 15047060]; RPS10 (IntAct) [PMID 15047060]; RPS12 (IntAct) [PMID 15047060]; RPS13 (IntAct) [PMID 15047060]; RPS18 (IntAct) [PMID 15047060]; RPS19 (IntAct) [PMID 15047060]; RPS24 (IntAct) [PMID 15047060]; RPS27L (BioGRID) [PMID 34079125]; RPS3A (IntAct) [PMID 15047060]; RPS4X (IntAct) [PMID 15047060]; RPS7 (IntAct) [PMID 15047060]; RPS8 (IntAct) [PMID 15047060]; RPS9 (IntAct) [PMID 15047060]; RPSA (IntAct) [PMID 15047060]; RPUSD2 (BioGRID) [PMID 34079125]; RREB1 (BioGRID) [PMID 34079125].
H2BC8 interacts with RRP15 (BioGRID) [PMID 34079125]; RSF1 (IntAct/BioGRID) [PMID 25281560, 34079125]; RSRC2 (IntAct/BioGRID) [PMID 25281560]; RTF1 (BioGRID) [PMID 34079125]; RUVBL1 (IntAct/BioGRID) [PMID 24463511, 33961781]; RUVBL2 (IntAct/BioGRID) [PMID 24463511, 33961781]; RYBP (IntAct) [PMID 34316702]; SARNP (BioGRID) [PMID 34079125]; SBNO1 (BioGRID) [PMID 34079125]; SCAF11 (BioGRID) [PMID 34079125]; SCML2 (BioGRID) [PMID 34079125]; SDCBP (IntAct/BioGRID) [PMID 25281560]; SDE2 (IntAct/BioGRID) [PMID 25281560]; SDHA (IntAct/BioGRID) [PMID 29128334]; SENP6 (BioGRID) [PMID 34079125]; SGF29 (IntAct/BioGRID) [PMID 25281560, 34079125]; SGO1 (IntAct/BioGRID) [PMID 25281560]; SGO2 (IntAct/BioGRID) [PMID 25281560]; SIRT1 (IntAct/BioGRID) [PMID 19343720]; SLBP (IntAct/BioGRID) [PMID 25281560]; SLC4A1AP (BioGRID) [PMID 34079125]; SLFN11 (BioGRID) [PMID 33536335, 34079125]; SLU7 (BioGRID) [PMID 34079125]; SLX9 (BioGRID) [PMID 34079125]; SMARCA1 (BioGRID) [PMID 34079125].
H2BC8 interacts with SMARCA4 (BioGRID) [PMID 34079125]; SMARCA5 (BioGRID) [PMID 34079125]; SMARCAD1 (BioGRID) [PMID 34079125]; SMARCC1 (BioGRID) [PMID 34079125]; SMARCC2 (BioGRID) [PMID 34079125]; SMARCE1 (BioGRID) [PMID 34079125]; SMCHD1 (IntAct/BioGRID) [PMID 25281560, 34079125]; SMNDC1 (BioGRID) [PMID 34079125]; SNW1 (BioGRID) [PMID 34079125]; SPAG7 (IntAct/BioGRID) [PMID 25281560, 34079125]; SPEN (BioGRID) [PMID 34079125]; SPRTN (BioGRID) [PMID 23254330]; SRBD1 (IntAct/BioGRID) [PMID 25281560, 34079125]; SRCAP (IntAct/BioGRID) [PMID 24463511, 25281560, 33961781, 34079125]; SRFBP1 (BioGRID) [PMID 34079125]; SRSF2 (BioGRID) [PMID 34079125]; SS18L2 (BioGRID) [PMID 33961781]; SSRP1 (IntAct/BioGRID) [PMID 15047060, 24463511, 33961781, 34079125]; STAG1 (BioGRID) [PMID 34079125]; STAG2 (BioGRID) [PMID 34079125]; STEEP1 (BioGRID) [PMID 34079125]; SUB1 (BioGRID) [PMID 34079125]; SUGP1 (BioGRID) [PMID 34079125]; SUGT1 (IntAct/BioGRID) [PMID 25281560]; SUPT16H (IntAct/BioGRID) [PMID 24463511, 33961781, 34079125].
H2BC8 interacts with SUPT5H (BioGRID) [PMID 34079125]; SUZ12 (IntAct/BioGRID) [PMID 25281560, 34079125]; TADA3 (BioGRID) [PMID 34079125]; TAF1 (BIND) [PMID 12808131]; TAF5L (BioGRID) [PMID 34079125]; TAGLN2 (IntAct/BioGRID) [PMID 25281560]; TASOR (BioGRID) [PMID 34079125]; TBCB (IntAct/BioGRID) [PMID 25281560]; TCERG1 (BioGRID) [PMID 34079125]; TCF20 (BioGRID) [PMID 34079125]; TDP1 (BioGRID) [PMID 34079125]; TERF2 (IntAct/BioGRID) [PMID 25281560, 34079125]; TET2 (BioGRID) [PMID 29735542]; TEX10 (BioGRID) [PMID 33961781, 34079125]; TGM2 (HPRD) [PMID 9973324]; TMPO (IntAct/BioGRID) [PMID 26496610, 34079125]; TNPO1 (IntAct) [PMID 15047060]; TONSL (BioGRID) [PMID 33961781]; TOP1 (BioGRID/HPRD) [PMID 17158748, 34079125]; TOP2A (BioGRID) [PMID 34079125]; TOP2B (BioGRID) [PMID 34079125]; TOPBP1 (IntAct/BioGRID) [PMID 25281560]; TOR1AIP1 (IntAct/BioGRID) [PMID 25281560, 34079125]; TP53BP1 (IntAct) [PMID 27462807]; TP53BP2 (IntAct/BioGRID) [PMID 25416956].
H2BC8 interacts with TPD52 (IntAct/BioGRID) [PMID 25281560]; TPX2 (IntAct/BioGRID) [PMID 25281560, 34079125]; TRIM24 (BioGRID) [PMID 34079125]; TRIM29 (BioGRID) [PMID 26381412]; TRIM41 (BioGRID) [PMID 33961781]; TRIP12 (IntAct/BioGRID) [PMID 25281560, 34079125]; TRMT5 (BioGRID) [PMID 34079125]; TRMT6 (BioGRID) [PMID 34079125]; TRRAP (IntAct/BioGRID) [PMID 24463511, 33961781]; TSR1 (IntAct/BioGRID) [PMID 25281560, 34079125]; TUBA1A (IntAct) [PMID 15047060]; TUBB (IntAct) [PMID 15047060]; UBB (IntAct) [PMID 15047060, 27462807]; UBE2A (BioGRID) [PMID 28031328]; UBE2O (IntAct/BioGRID) [PMID 25281560]; UBR2 (BioGRID) [PMID 22616001]; UBTF (BioGRID) [PMID 33961781, 34079125]; UBXN7 (BioGRID) [PMID 34079125]; UGT2B7 (IntAct) [PMID 24366439]; UHRF1 (IntAct/BioGRID) [PMID 25281560, 34079125]; UIMC1 (IntAct/BioGRID) [PMID 25281560, 34079125]; UNG (IntAct/BioGRID) [PMID 25281560]; UPF3B (IntAct/BioGRID) [PMID 25281560]; USP3 (BioGRID) [PMID 34079125]; USP39 (BioGRID) [PMID 34079125].
H2BC8 interacts with USP48 (IntAct/BioGRID) [PMID 25281560, 33903120, 34079125]; UTP14A (BioGRID) [PMID 34079125]; UTP3 (BioGRID) [PMID 34079125]; VDAC1 (IntAct/BioGRID) [PMID 15047060, 29128334]; VDAC2 (IntAct) [PMID 15047060]; VDAC3 (IntAct) [PMID 15047060]; VHL (IntAct/BioGRID) [PMID 17353931]; VIM (IntAct) [PMID 15047060]; VIRMA (BioGRID) [PMID 29507755]; VPS72 (IntAct/BioGRID) [PMID 24463511, 25281560, 33961781, 34079125]; VRK1 (IntAct/BioGRID) [PMID 25281560, 34079125]; VRK2 (BioGRID) [PMID 34079125]; WAPL (BioGRID) [PMID 34079125]; WDR43 (BioGRID) [PMID 34079125]; WDR70 (BioGRID) [PMID 34079125]; WDR76 (IntAct/BioGRID) [PMID 25281560]; WDR77 (HPRD) [PMID 17158748]; WIZ (BioGRID) [PMID 34079125]; WRAP73 (BioGRID) [PMID 34079125]; XPC (IntAct/BioGRID) [PMID 25281560, 33961781]; XRCC1 (IntAct/BioGRID) [PMID 25281560, 34079125]; XRCC5 (IntAct/BioGRID/HPRD) [PMID 17158748, 24463511, 34079125]; XRCC6 (IntAct/BioGRID/HPRD) [PMID 17158748, 24463511, 34079125]; YBX1 (IntAct) [PMID 15047060]; YEATS4 (IntAct/BioGRID) [PMID 24463511, 25281560, 33961781, 34079125].
H2BC8 interacts with YJU2 (IntAct/BioGRID) [PMID 25281560]; YWHAB (IntAct/BioGRID) [PMID 25281560]; YWHAQ (BioGRID) [PMID 15161933]; ZBTB24 (IntAct/BioGRID) [PMID 25281560]; ZC3HC1 (IntAct/BioGRID) [PMID 25281560, 34079125]; ZEB1 (BioGRID) [PMID 34079125]; ZFP91 (IntAct/BioGRID) [PMID 25281560]; ZHX3 (BioGRID) [PMID 34079125]; ZKSCAN4 (IntAct/BioGRID) [PMID 25281560, 34079125]; ZMAT2 (IntAct/BioGRID) [PMID 25281560, 34079125]; ZMYM2 (BioGRID) [PMID 34079125]; ZMYM3 (BioGRID) [PMID 34079125]; ZMYM4 (BioGRID) [PMID 34079125]; ZMYND8 (BioGRID) [PMID 34079125]; ZNF148 (BioGRID) [PMID 34079125]; ZNF174 (IntAct/BioGRID) [PMID 25281560, 34079125]; ZNF226 (IntAct/BioGRID) [PMID 25281560]; ZNF24 (BioGRID) [PMID 34079125]; ZNF280C (BioGRID) [PMID 34079125]; ZNF280D (BioGRID) [PMID 34079125]; ZNF281 (BioGRID) [PMID 34079125]; ZNF292 (BioGRID) [PMID 34079125]; ZNF362 (IntAct/BioGRID) [PMID 25281560, 34079125]; ZNF384 (BioGRID) [PMID 34079125]; ZNF512 (IntAct/BioGRID) [PMID 25281560, 34079125].
H2BC8 interacts with ZNF512B (IntAct/BioGRID) [PMID 25281560, 34079125]; ZNF592 (BioGRID) [PMID 34079125]; ZNF629 (IntAct/BioGRID) [PMID 25281560]; ZNF644 (BioGRID) [PMID 34079125]; ZNF687 (BioGRID) [PMID 34079125]; ZNF711 (BioGRID) [PMID 34079125]; ZNF768 (IntAct/BioGRID) [PMID 25281560]; ZNF8 (IntAct/BioGRID) [PMID 25281560, 34079125]; ZNHIT1 (IntAct/BioGRID) [PMID 24463511, 33961781]; ZRANB2 (BioGRID) [PMID 34079125]; ZSCAN21 (BioGRID) [PMID 34079125].